Organism: Homo sapiens
Source: miEAA, miRWalk GO mature

microRNAs (18):
- hsa-miR-590-3p
- hsa-miR-34a-5p
- hsa-miR-9-5p
- hsa-miR-122-5p
- hsa-miR-375-3p
- hsa-miR-148b-3p
- hsa-miR-125b-5p
- hsa-miR-335-5p
- hsa-miR-26b-5p
- hsa-miR-215-5p
- hsa-miR-99a-5p
- hsa-miR-320a-3p
- hsa-miR-149-5p
- hsa-miR-10a-5p
- hsa-miR-500a-5p
- hsa-miR-192-5p
- hsa-miR-21-5p
- hsa-miR-10b-5p

microRNA set: GO0031227 intrinsic to endoplasmic reticulum membrane
